Relations of Homo sapiens NFYA in MSigDB transcription factor motif sets, through Pathway Commons

NFYA has its expression controlled by E2F1; ELK1; ESRRA; FOXF2; FOXL1; FOXO1; HNF1A; LEF1; LHX3; MYB; NRF1; PAX2; PCBP1; RORA; SP1; SPI1; VSX1; YY1; ZIC1; ZIC2.